Tyrosine-protein kinase CSK (CSK)
Therapeutic Target Database, patented-recorded target

Gene: CSK
Synonyms: Protein-tyrosine kinase CYL; C-Src kinase
Class: Kinase
EC number: EC 2.7.10.2
Function: Phosphorylates tyrosine residues located in the C-terminal tails of Src-family kinases (SFKs) including LCK, SRC, HCK, FYN, LYN, CSK or YES1. Upon tail phosphorylation, Src-family members engage in intramolecular interactions between the phosphotyrosine tail and the SH2 domain that result in an inactive conformation. To inhibit SFKs, CSK is recruited to the plasma membrane via binding to transmembrane proteins or adapter proteins located near the plasma membrane. Suppresses signaling by various surface receptors, including T-cell receptor (TCR) and B-cell receptor (BCR) by phosphorylating and maintaining inactive several positive effectors such as FYN or LCK. Non-receptor tyrosine-protein kinase that plays an important role in the regulation of cell growth, differentiation, migration and immune response.

Drugs by highest clinical status
Patented: 936563-93-8 (inhibitor)
Investigative: NG-25 (inhibitor)
